Organism: Drosophila melanogaster
Source: FlyEnrichr library GO Biological Process 2018
Set type: genes annotated to a Gene Ontology biological process

Genes (41):
Sry-delta, ksr, Ras85D, swa, Sos, drk, scw, MED31, nanos, sax, cnk, fs(1)N, mira, rump, eve, tor, slp1, kni, hb, dos, Kr, sev, tsl, bcd, Dsor1,
exu, stau, osk, pum, sty, gt, dpp, csw, psq, didum, Hsp83, trk, sog, hh, RasGAP1, tsg

Gene set: anterior/posterior axis specification, embryo (GO:0008595)
